congenital myopathy 19
Danio rerio, Alliance of Genome Resources disease annotations

A congenital myopathy that is characterized by infantile-onset of progressive muscle weakness and atrophy associated with scoliosis, variably impaired walking, and dysmorphic facial features and that has material basis in homozygous mutation in the PAX7 gene on chromosome 1p36.

Identifier: DOID:0081351
Synonyms: CMYO19; CMYP19; MYOSCO; Progressive Congenital Myopathy with Scoliosis
Parent terms: is a autosomal recessive disease; is a scoliosis; is a congenital myopathy
Evidence codes: IEA electronic annotation

Associated genes (2):
- pax7b (paired box 7b): implicated via orthology, IEA based on PAX7 (Hsa)
- pax7a (paired box 7a): implicated via orthology, IEA based on PAX7 (Hsa)
